Set: full
Species: Homo sapiens
Database: Harmonizome dataset GeneRIF Biological Term Annotations
Set type: biological term
Association: gene-biological term associations from literature-supported statements describing functions of genes
Measurement: association by literature curation

Genes (395):
ABCA1 ABCB1 ABCB11 ACHE ACTL6A ADAMTS13 ADIPOQ ADRA2A ADRB2 AFF1 AGO2 AKT1 AMACR APC APOA1 APOBEC3B APOBEC3F APP AQP11 AR ARRB1 ASPN ATM ATP2B2 ATR
ATXN7L3 BACE1 BAK1 BBC3 BMP4 BRAF BRCA1 BRCA2 BRD4 BSCL2 BST2 C1GALT1 C1GALT1C1 C1S CA4 CASP2 CASP3 CASP7 CASP8 CAST CBS CCKAR CCL5 CCNB3 CD36
CD3D CD3E CD79B CD86 CDC25B CDC42 CDCP1 CDH1 CDK1 CDK2 CDK6 CDKN1A CDKN1B CDKN2A CEBPA CENPF CFH CFI CHEK1 CHRNA7 CHUK CNKSR1 CNOT6L COCH COL1A1
CREM CRX CSF1R CSNK1A1 CTLA4 CTNNB1 CTSB CUL3 CXCL8 CXCR2 CYBA CYP3A5 DCLRE1C DDX1 DEL22Q11.2 DHRS3 DIABLO DICER1 DMD DNMT3B DRD2 DRD3 DSP DUSP6 DUX4L1
EBF1 EFS EGFR EIF2AK3 ELOC ELOVL1 ENG ENY2 EPC1 ERAP1 ERBB2 ERCC1 ESR1 ESR2 EXOC2 EXOC8 EXT2 F10 F3 F8 F9 FAM193B FASLG FBXW7 FCER2
FCN2 FDX1 FLNA FLT1 FLT3 FMR1 FOXA1 FOXM1 FOXO1 FYN GATA1 GATA3 GDF3 GDF5 GEM GJB2 GJB6 GNE GP1BA GPC1 GPR78 GRIK2 GRK2 GRM1 GSK3A
GSK3B GSTM1 HBA1 HCAR2 HCCAT5 HES6 HGF HLA-A HLA-B HLA-C HMGA1 HSP90AA1 HSPA1A ID1 IFNG IGF1 IGF1R IGFALS IKBKB IKBKG IL11 IL11RA IL12B IL15 IL15RA
IL18 IL2 IL23A IL33 IL36A IL36B IL36G IL36RN IL7 IL7R ITGAV ITGB1 ITGB3 KANSL1 KCNK3 KCNK9 KCNV2 KEL KLF3 KLF4 KMT2A KRAS KRIT1 KRT18 KRT8
L1CAM LCK LHX3 LIMS3 LIN28B LPCAT1 MAP3K8 MAP4K1 MAPK1 MAPK3 MAPK7 MAPT MCHR1 MCHR2 MCM9 MCOLN1 MDM2 MDM4 MECP2 MEFV MET MGLL MIRLET7G MMP14 MMP2
MMP9 MYBPC3 MYC MYCN MYO5A MYOC MYOCD MYOT MYRIP NANOG NCOA2 NCOR1 NF1 NFAT5 NFKB1 NHERF1 NHERF2 NKX2-1 NOS2 NOTCH2 NOTCH3 NOX1 NR1H3 NR1H4 NR3C1
NR5A1 NRF1 NRL NTRK2 NUCLEOLIN OCRL OGG1 OLFML3 PADI4 PAK1 PAWR PAX3 PAX6 PCBP2 PDCD1 PDE4A PDE6A PDGFA PDGFB PDHA2 PI3 PIDD1 PIK3CA PIK3CG PINK1
PKN2 PLCG1 PLD1 PLK2 PMP2 PMP22 POU1F1 PPP1R2 PRDM1 PRKACB PRKDC PRKN PRKRA PRNP PROC PTEN PTGDR2 PTGES PTGS2 PTH PTK2 PTK2B RAB27A RAB6A RAC1
RAF1 RASSF2 RBPJ RCOR1 RDH10 RGS4 RHOA RNASE1 RPS6KB1 RPSA RUNX1 S100A7 SAFB SCNN1B SERPINC1 SERPINF1 SFTPC SIRT1 SIRT2 SKA1 SLC12A6 SLC14A1 SLC18A2 SLC2A4 SLC38A4
SLC40A1 SLC4A4 SLC6A4 SNCA SOX4 SP3 SPG11 SPINK5 SQSTM1 SREBF2 SRSF4 STAR STATH STK38 SULF2 TAC1 TAGLN TARDBP TBP TCF23 TCF3 TERT TGFB1 TGFBR1 TGM1
THBS1 TLR3 TM7SF2 TMEM185A TMEM43 TNF TNFRSF11B TNFRSF13B TNFRSF8 TNFSF13 TNFSF13B TNNT2 TOMM34 TOP1 TP53 TP63 TREX1 TSG101 TSHR TSLIG1 TTK TTR TXNDC17 TXNRD1 UBC
UCHL3 UCMA UCP2 USP22 USP37 VDR VEGFA VSTM1 VSX1 VTN VWF WFS1 WNK1 WNT3A XIAP XYLT1 YAP1 YARS1 ZCCHC12 ZXDC
